thiamine-containing compound metabolic process
Sus scrofa, Gene Ontology annotations

The chemical reactions and pathways involving thiamine (vitamin B1), and compounds derived from it.

Identifier: GO:0042723
Synonyms: thiamin and derivative metabolic process; thiamin and derivative metabolism; thiamin-containing compound metabolic process; thiamine and derivative metabolic process; thiamine and derivative metabolism; thiamine-containing compound metabolism
Parent terms: is a sulfur compound metabolic process; is a pyrimidine-containing compound metabolic process
Child terms with annotated genes: thiamine metabolic process (2); thiamine diphosphate metabolic process (5); thiamine-containing compound biosynthetic process (5)
Aspect: biological process
Evidence codes: IEA electronic annotation

Genes annotated directly (3):
- SLC25A19 (solute carrier family 25 member 19): involved in, IEA
- THTPA (thiamine triphosphatase): involved in, IEA
- TPK1 (thiamin pyrophosphokinase 1): involved in, IEA

Further genes annotated to more specific terms (2):
- SLC19A2 (solute carrier family 19 member 2)
- SLC19A3 (solute carrier family 19 member 3)
